Organism: Homo sapiens
Source: Human Phenotype Ontology gene annotations

Genes with this phenotype in their diseases (1):
- COL10A1 (collagen type X alpha 1 chain): Metaphyseal chondrodysplasia, Schmid type (ORPHA:174, frequent)

Phenotype: Distal femoral metaphyseal irregularity
Irregularity of the normally smooth surface of the distal metaphysis of the femur.
Identifier: HP:0045079
Synonyms: Irregular distal femoral metaphyses
Parent terms: is a Lower-limb metaphyseal irregularity
